Organism: Rattus norvegicus
Source: Gene Ontology annotations
Aspect: biological process
Evidence codes: IBA biological aspect of ancestor; IDA direct assay; IEA electronic annotation; IMP mutant phenotype; ISO sequence orthology; ISS sequence or structural similarity; TAS traceable author statement

Genes annotated directly (15):
- Mbl2 (mannose binding lectin 2): involved in, IBA
- Ctsh (cathepsin H): involved in, ISS; IEA; ISO
- Sftpd: involved in, IMP PMID:10666121; IDA PMID:9201966; ISS; IBA; 1 more
- Erbb4 (erb-b2 receptor tyrosine kinase 4): involved in, IMP PMID:17545485
- Oas1a (2'-5' oligoadenylate synthetase 1A): involved in, ISO
- Bpifa1 (BPI fold containing family A, member 1): involved in, ISS; IBA; ISO
- Bpifa5 (BPI fold containing family A, member 5): involved in, IBA
- Napsa (napsin A aspartic peptidase): involved in, IEA; ISO
- Sftpb: involved in, TAS PMID:2920185
- Mbl1 (mannose binding lectin 1): involved in, IBA
- Fgf7 (fibroblast growth factor 7): involved in, IMP PMID:11316745
- Adgrf5 (adhesion G protein-coupled receptor F5): acts upstream of or within, ISO | involved in, IBA; ISO
- Pla2g4a (phospholipase A2 group 4A): involved in, IMP PMID:10025671
- Abca3 (ATP binding cassette subfamily A member 3): involved in, IEA; ISO
- Rcn3 (reticulocalbin 3): involved in, ISS; IEA; ISO

Genes annotated directly: acts upstream of or within, ISO (11):
Kdr, Itgb6, Pthlh, Tgfb1, Nkiras2, Abca12, Lamp3, Epas1, Vegfa, Lpcat1, Nkiras1

Further genes annotated to more specific terms (4):
Tmem63a, Tmem63b, Ptger2, Nsf

GO term: surfactant homeostasis
Any process involved in the maintenance of a steady-state level of a surface-active agent that maintains the surface tension of a liquid.
Identifier: GO:0043129
Parent terms: is a multicellular organismal-level chemical homeostasis
Child terms with annotated genes: surfactant secretion (4)
